Organism: Homo sapiens
Source: miEAA, GO Annotations indirect mature

microRNAs (220):
hsa-miR-218-5p, hsa-miR-4743-3p, hsa-miR-4645-5p, hsa-miR-301a-3p, hsa-miR-124-3p, hsa-miR-5011-5p, hsa-miR-450a-1-3p, hsa-miR-7110-3p, hsa-miR-3650, hsa-miR-5010-5p, hsa-miR-4644, hsa-miR-623, hsa-miR-6766-3p, hsa-miR-455-3p, hsa-miR-183-5p, hsa-miR-1277-5p, hsa-miR-15a-5p, hsa-miR-6825-5p, hsa-miR-4726-5p, hsa-miR-4717-3p, hsa-miR-940, hsa-miR-376b-3p, hsa-miR-431-5p, hsa-miR-6513-3p, hsa-miR-193b-5p,
hsa-miR-6832-5p, hsa-miR-338-3p, hsa-miR-4745-5p, hsa-let-7b-5p, hsa-miR-513b-5p, hsa-miR-6773-3p, hsa-miR-548aa, hsa-miR-6845-3p, hsa-miR-190a-3p, hsa-miR-1290, hsa-miR-4494, hsa-miR-548at-3p, hsa-miR-519b-3p, hsa-miR-505-5p, hsa-miR-6736-3p, hsa-miR-6893-5p, hsa-miR-6499-3p, hsa-miR-6870-5p, hsa-miR-625-5p, hsa-miR-30b-3p, hsa-miR-219a-5p, hsa-miR-4511, hsa-miR-6788-5p, hsa-miR-6801-5p, hsa-miR-4755-5p,
hsa-miR-4692, hsa-miR-376a-3p, hsa-miR-7158-3p, hsa-miR-6749-3p, hsa-miR-4447, hsa-miR-3180-5p, hsa-miR-205-3p, hsa-miR-4782-3p, hsa-miR-548ay-3p, hsa-miR-4673, hsa-miR-6083, hsa-miR-6779-5p, hsa-miR-4671-3p, hsa-miR-6873-3p, hsa-miR-573, hsa-miR-23a-3p, hsa-miR-524-5p, hsa-miR-6745, hsa-miR-4755-3p, hsa-miR-30c-1-3p, hsa-miR-5006-3p, hsa-miR-4517, hsa-miR-130a-3p, hsa-miR-106b-5p, hsa-miR-4728-5p,
hsa-miR-3167, hsa-miR-130a-5p, hsa-miR-511-5p, hsa-miR-3117-5p, hsa-miR-4295, hsa-miR-30c-2-3p, hsa-miR-3136-3p, hsa-miR-4784, hsa-miR-5000-3p, hsa-miR-519c-3p, hsa-miR-211-5p, hsa-miR-5088-3p, hsa-miR-4282, hsa-miR-2113, hsa-miR-548b-3p, hsa-miR-6516-5p, hsa-miR-92a-3p, hsa-miR-5698, hsa-miR-6131, hsa-miR-7111-5p, hsa-miR-4478, hsa-miR-6821-3p, hsa-miR-4446-5p, hsa-miR-3913-5p, hsa-miR-519a-3p,
hsa-miR-6078, hsa-miR-887-5p, hsa-miR-30a-5p, hsa-miR-6785-5p, hsa-miR-8056, hsa-miR-548ap-3p, hsa-miR-3141, hsa-miR-4264, hsa-miR-6808-5p, hsa-miR-4704-5p, hsa-miR-4279, hsa-miR-4701-5p, hsa-miR-548as-3p, hsa-miR-3689a-3p, hsa-miR-4525, hsa-miR-3613-3p, hsa-miR-4680-5p, hsa-miR-4472, hsa-miR-125b-2-3p, hsa-miR-6874-5p, hsa-miR-6832-3p, hsa-miR-4635, hsa-miR-3663-5p, hsa-miR-3616-5p, hsa-miR-6512-3p,
hsa-miR-6508-3p, hsa-miR-615-3p, hsa-miR-6888-3p, hsa-miR-26b-5p, hsa-miR-649, hsa-miR-6895-3p, hsa-miR-4514, hsa-miR-6505-5p, hsa-miR-4436a, hsa-miR-6817-3p, hsa-miR-301b-3p, hsa-miR-532-3p, hsa-miR-363-5p, hsa-miR-1286, hsa-miR-3929, hsa-miR-3187-3p, hsa-miR-6856-5p, hsa-miR-1178-5p, hsa-miR-4306, hsa-miR-6780a-5p, hsa-miR-3122, hsa-miR-1264, hsa-miR-6849-5p, hsa-miR-499b-5p, hsa-miR-4723-5p,
hsa-miR-1273h-5p, hsa-miR-128-3p, hsa-miR-4795-5p, hsa-miR-4457, hsa-miR-3658, hsa-miR-454-3p, hsa-miR-23c, hsa-miR-143-5p, hsa-miR-6720-5p, hsa-miR-3666, hsa-miR-6513-5p, hsa-miR-4480, hsa-miR-215-3p, hsa-miR-4435, hsa-miR-7109-5p, hsa-miR-4530, hsa-miR-3689b-3p, hsa-miR-3691-3p, hsa-miR-320a-3p, hsa-miR-520d-5p, hsa-miR-378a-5p, hsa-miR-4781-3p, hsa-miR-204-5p, hsa-miR-7155-3p, hsa-miR-130b-3p,
hsa-miR-4537, hsa-miR-4499, hsa-miR-6883-5p, hsa-miR-6799-5p, hsa-miR-622, hsa-miR-4301, hsa-miR-3150b-3p, hsa-miR-548s, hsa-miR-25-5p, hsa-miR-34a-5p, hsa-miR-765, hsa-miR-4640-5p, hsa-miR-515-5p, hsa-miR-1275, hsa-miR-6790-3p, hsa-miR-6855-5p, hsa-miR-7106-5p, hsa-miR-4665-5p, hsa-miR-1197, hsa-miR-8062, hsa-miR-326, hsa-miR-23b-3p, hsa-miR-3156-3p, hsa-miR-4481, hsa-miR-548t-3p,
hsa-miR-6089, hsa-miR-3681-5p, hsa-miR-149-3p, hsa-miR-3934-3p, hsa-miR-1296-3p, hsa-miR-203b-3p, hsa-miR-185-5p, hsa-miR-8076, hsa-miR-3170, hsa-miR-6758-5p, hsa-miR-324-5p, hsa-miR-8070, hsa-miR-6890-5p, hsa-miR-519e-5p, hsa-miR-588, hsa-miR-3689c, hsa-miR-4519, hsa-miR-6080, hsa-miR-876-5p, hsa-miR-1-3p

microRNA set: ribonuclease P RNA binding (GO:0033204)
